Compound: PD139671
Species: Homo sapiens
Database: Probes & Drugs

Targets (4):
- CTSK (cathepsin K): covalent
- ALDH1A1 (aldehyde dehydrogenase 1 family member A1): biochemical pActivity 4.8
- GAA (alpha glucosidase): biochemical pActivity 4.95
- TSHR (thyroid stimulating hormone receptor): biochemical pActivity 4.4
